Transcription factor: BATF2 (basic leucine zipper ATF-like transcription factor 2)
Species: Homo sapiens
Database: ChEA3 tissue library, upper GI
Content: genes co-expressed with the factor in samples of this tissue

Co-expressed genes (300):
ZBTB12BP, RP11-204C16.4, GNMT, DYNC1I2P1, PFN1P1, SEPHS1P4, RP11-759L5.2, RP11-367E12.4, RP11-125H8.1, IGHV3-52, AC087762.1, AKR1C5P, ARL5AP4, SLC25A38P1, ELK2AP, GRPEL2P2, KRASP1, CTB-158E9.2, CICP19, ATP5MC2P4, UBE2Q2P10, KB-1592A4.16, COTL1P2, RP11-5A11.2, CTD-2355J17.2,
RP11-510P12.1, MTND1P3, XPOTP1, FXYD4, BNIP5, IGLC7, FTH1P11, AC005041.11, XXBAC-B562F10.11, TUBBP2, RPL5P8, IGHV4-28, SLC9A3, ADAM1A, CH17-184J24.1, RP11-402P6.9, RP11-257K9.8, DHFRP1, AC069063.2, TNFRSF8, CPA2, AC006014.7, RP11-584P21.4, TPMTP1, COX4I1P2,
GPRASP3P1, LDHD, MSMP, RPL7P25, RP5-837I24.1, SCN4A, FA2H, RP4-701O16.5, PSAPL1, NLRP2B, PNPLA3, AFTPH, CICP22, HNRNPA1P12, CTD-2192J16.20, TMX2P1, ACADS, AC006539.2, C8orf44-SGK3, ST6GALNAC1, CLCNKA, EXOC5P1, IKBKE, AL358113.1, RTEL1P1,
ACSL5, DHX40P1, CDK18, RANBP3L, AKR7A3, CTD-2561J22.3, TMEM171, AKR1C3, BECN1, MGAT4B, KCNQ1, DRAM1, GPX2, PCNX3, NOMO3, AC090094.1, FBXW2, ITGA2B, PRR12, TPRN, TMPPE, SLC2A3P1, RP11-274B21.12, CMPK2, NTN4,
TMEM238, RP11-903H12.5, RP11-140L24.4, TRNP1, PRR15L, RP11-760D2.7, EEIG1, TEX101, SLC60A1, ABCA2, TMCO4, APOL1, SERPINA3, ARHGEF34P, RP11-293B20.2, MYH14, MYRIP, BCL7B, SNX4, HMGCS2, SLC16A5, ASPH, RBBP4P1, SLC26A9, AC234582.1,
CNOT6LP1, SDC4, B4GALNT3, CD300C, RAP1GAP, TAP1, LLGL2, HIGD1A, IPO11, TMEM107, LONRF3, EPS8L3, ATP2A3, RPL3P2, KBTBD12, TEX11, TAPBP, VSIG1, DUSP4, ARHGEF37, RAB12, PROB1, TBXA2R, AC010522.1, HSPB3,
CTB-60B18.22, FERP1, SMAD7, ABCC3, DYDC1, GHDC, RPL29P14, MAPK9, FCGBP, GPRC5C, SNAI3, SECTM1, DNM2, RPS6P20, ARHGEF11, AC006014.8, PPP2R5A, ARHGEF10L, LILRA6, IGSF11, FCGR2A, FRMD1, OPA3, SLC41A1, RHBDF2,
EPPK1, ANP32BP1, PAFAH2, SHROOM3, CC2D1A, HTATIP2, RELL1, PSCA, MYO18A, ZG16, MIR1199, CCNE1, TCAF1P1, RP11-163E9.2, CPT1A, PIM3, SOWAHA, RAB43, RP11-77K12.1, GAS6, AC129492.1, AC009302.2, C3orf52, ABR, TFR2,
PHETA1, SLC6A6, TSLIG3C, DCAF1, RXFP4, RP11-382N13.3, SCYL1, CFB, KCNA6, HYOU1, ZBTB7A, GAL3ST2, AC024060.1, BIRC3, ALG1L8P, RP11-47A17.2, RP11-434H6.2, SLC6A7, RP5-1061H20.3, RP11-578F21.6, MUC2, PCDH8P1, TEP1, AC017028.1, URAD,
NXPE4, NXPE1, TMEM164, TMEM72, GRIN1, KB-1247B1.1, ZNF511-PRAP1, SPMAP2L, FOXE3, RPL12P23, GATA4, ELOA2, RP11-697N18.2, ZNF965P, RPS3P2, RNF213, GSG1L, PACSIN2, SERPINB7, HOXA11, UGT1A13P, GPT, ATP8B1, GZMA, PCDH11X,
RP11-43P8.2, SRD5A3P1, SDHDP2, VARS1, HIRAP1, STUM, KCNJ2, SYTL5, CHAT, CDX2, RBMXL3, MYO1D, PRB1, SLC9A2, SP8, REPS2, PVRIG2P, AC104073.1, CCDC92B, ANGPTL8, TRBV29OR9-2, FKBP1AP2, H3-4, NEU4, RP11-95J11.1,
DGKQ, RP11-347H15.2, CAPN15, DUSP8P2, ATOH1, STAT1, SPAG1, BCRP8, EEF1A1P5, NPY4R, CDC42EP3P1, ZNF726, CCN4, DGKZP1, WNK2, RP11-241M13.2, RP11-641C17.1, CDX1, GPAT3, FAM47A, CEACAM16, PARP12, HKDC1, IGF2R, DDI1
